# myosin head/neck binding

Organism: Rattus norvegicus
Source: Gene Ontology annotations
Aspect: molecular function
Evidence codes: IEA electronic annotation; IPI physical interaction; ISO sequence orthology

Binding to the head/neck region of a myosin heavy chain.

Genes annotated directly (2):
- Calml4 (calmodulin-like 4): enables, IEA; ISO
- Stx1a (syntaxin 1A): enables, IPI with Myo5a PMID:16030255

Further genes annotated to more specific terms (1):
- Limch1 (LIM and calponin homology domains 1)

Identifier: GO:0032028
Parent terms: is a myosin heavy chain binding
Child terms with annotated genes: myosin II head/neck binding (1)
